# regulation of DNA repair

Organism: Candida parapsilosis CDC317
Source: Gene Ontology annotations
Aspect: biological process
Evidence codes: IEA electronic annotation

Any process that modulates the frequency, rate or extent of DNA repair.

Genes annotated directly (2):
- HRR25 (serine/threonine protein kinase): acts upstream of or within, IEA
- HST3 (NAD-dependent histone deacetylase): acts upstream of or within, IEA

Further genes annotated to more specific terms (2):
- CDC7 (serine/threonine protein kinase)
- DBF4 (protein serine/threonine kinase activating protein)

Identifier: GO:0006282
Parent terms: is a regulation of DNA metabolic process; is a regulation of cellular response to stress
Regulates: regulates DNA repair
Child terms with annotated genes: positive regulation of DNA repair (2)
